BENZBROMARONE
Homo sapiens, Harmonizome dataset DGIdb Drug Targets 2026

Link: https://dgidb.org/results?searchType=drug&searchTerms=BENZBROMARONE
Set type: drug
Association: protein-drug associations by data aggregation and curation
Measurement: association by data aggregation

Genes (17):
NCOR2, PIEZO1, SLC22A12, RAPGEF4, ABCC2, ABCC1, CYP2C9, HIF1A, PPARG, POLB, PLK1, USP1, HPGD, HSD17B10, GMNN, VDR, CYP1A2
